Organism: Homo sapiens
Source: Enrichr library Rummagene transcription factors
Set type: gene sets mined from supplementary tables of open-access papers
Resource: https://rummagene.com/

Genes (50):
AASS ABAT AFMID AGXT2 ALDH6A1 ARG2 ASS1 BCKDHB BLMH CAD CDO1 CSAD CTH CXCL12 DDC DIO2 DIO3 GATM GCLC GLDC GLUL GSTZ1 HMGCL IDH1 IDO2
KMO KYNU MAT1A MCCC1 MCCC2 ME1 MTHFR NIT2 NOS2 OAT PAH PCYOX1 PEMT PPARA PPAT PSPH PYCR2 SARDH SLC22A5 SLC25A32 SLC7A2 SLC7A5 SLC7A6 SMS TDO2

Set: PMC6151027-12864 2018 5080 MOESM4 ESM.xlsx-Amino Acid Metabolism 50 AR-DEG-Symbol AR
Study: PMC6151027
